Organism: Gallus gallus
Source: Gene Ontology annotations
Aspect: biological process
Evidence codes: IBA biological aspect of ancestor; ISS sequence or structural similarity

Genes annotated directly (2):
- ADA (adenosine deaminase): involved in, IBA
- HPRT1: involved in, ISS

GO term: hypoxanthine salvage
Any process that generates hypoxanthine, 6-hydroxy purine, from derivatives of it without de novo synthesis.
Identifier: GO:0043103
Parent terms: is a purine nucleobase salvage; is a hypoxanthine biosynthetic process
